G protein-coupled ADP receptor activity
Homo sapiens, Gene Ontology annotations

Combining with ADP and transmitting the signal across the membrane by activating an associated G-protein; promotes the exchange of GDP for GTP on the alpha subunit of a heterotrimeric G-protein complex.

Identifier: GO:0001621
Parent terms: is a G protein-coupled purinergic nucleotide receptor activity
Aspect: molecular function
Evidence codes: IBA biological aspect of ancestor; IDA direct assay; IEA electronic annotation; IMP mutant phenotype

Genes annotated directly (3):
- P2RY1 (purinergic receptor P2Y1): enables, IMP PMID:9442040; IBA; IEA
- P2RY12 (purinergic receptor P2Y12): enables, IDA PMID:11104774; IMP PMID:12578987; IEA
- P2RY6 (pyrimidinergic receptor P2Y6): enables, IDA (part of cellular response to purine-containing compound) PMID:8670200; IBA
